Disease: Meier-Gorlin syndrome 5
Species: Rattus norvegicus
Database: Rat Genome Database disease ontology annotations
Description: A Meier-Gorlin syndrome that has material basis in homozygous or compound heterozygous mutation in the CDC6 gene on chromosome 17q21.
Identifier: DOID:0080516
Synonyms: MGORS5
Parent terms: is a autosomal recessive disease; is a Meier-Gorlin syndrome
Evidence codes: ISO sequence orthology

Genes annotated directly (1):
- Cdc6 (cell division cycle 6): ISO from OMIM; ISO from ClinVar PMID:25741868
